Organism: Arabidopsis thaliana
Source: Gene Ontology annotations
Aspect: biological process
Evidence codes: IBA biological aspect of ancestor; IEA electronic annotation; IMP mutant phenotype

Genes annotated directly (5):
- LNG1 (longifolia1): acts upstream of or within, IMP PMID:17038516 | involved in, IEA; IBA
- LNG2 (longifolia2): acts upstream of or within, IMP PMID:17038516 | involved in, IEA; IBA
- TRM3 (LONGIFOLIA protein): involved in, IEA
- TRM4 (LONGIFOLIA protein): involved in, IEA
- TRM5 (zinc finger CCCH domain protein): involved in, IEA

GO term: regulation of monopolar cell growth
Any process that modulates the frequency, rate or extent of monopolar cell growth, polarized growth from one end of a cell.
Identifier: GO:0051513
Parent terms: is a regulation of unidimensional cell growth
Regulates: regulates monopolar cell growth
